GO term: proteasome complex
Species: Nakaseomyces glabratus CBS 138
Database: Gene Ontology annotations
Description: A large multisubunit complex which catalyzes protein degradation, found in eukaryotes, archaea and some bacteria. In eukaryotes, this complex consists of the barrel shaped proteasome core complex and one or two associated proteins or complexes that act in regulating entry into or exit from the core.
Identifier: GO:0000502
Synonyms: proteasome
Parent terms: is a intracellular protein-containing complex; is a endopeptidase complex
Child terms with annotated genes: proteasome core complex (14); proteasome accessory complex (8)
Aspect: cellular component
Evidence codes: IEA electronic annotation

Genes annotated directly: part of, IEA (4):
- CAGL0I08239g
- CAGL0J00605g
- CAGL0L09152g
- CAGL0M12859g

Further genes annotated to more specific terms (20):
- CAGL0A02750g
- CAGL0A04719g
- CAGL0A04807g
- CAGL0D03058g
- CAGL0F01199g
- CAGL0F04477g
- CAGL0G01804g
- CAGL0H06105g
- CAGL0H07007g
- CAGL0H09548g
- CAGL0I04884g
- CAGL0I04906g
- CAGL0I10406g
- CAGL0K08866g
- CAGL0K09526g
- CAGL0L04312g
- CAGL0M14003g
- PUP2 (proteasome core particle subunit alpha 5)
- RPN10 (proteasome regulatory particle base subunit RPN10)
- SCL1 (proteasome core particle subunit alpha 1)
